Organism: Mus musculus
Source: miEAA, GO Annotations indirect mature

microRNAs (74):
- mmu-miR-1903
- mmu-miR-31-5p
- mmu-miR-340-5p
- mmu-miR-410-5p
- mmu-miR-425-5p
- mmu-miR-16-5p
- mmu-miR-155-5p
- mmu-miR-9-5p
- mmu-miR-7234-5p
- mmu-miR-1a-3p
- mmu-miR-124-3p
- mmu-miR-376a-3p
- mmu-miR-34b-5p
- mmu-miR-200b-3p
- mmu-miR-7b-5p
- mmu-miR-7214-5p
- mmu-miR-34c-5p
- mmu-miR-380-3p
- mmu-miR-494-3p
- mmu-miR-709
- mmu-miR-297a-5p
- mmu-miR-181a-5p
- mmu-miR-669c-3p
- mmu-miR-466q
- mmu-miR-495-3p
- mmu-miR-133a-3p
- mmu-miR-149-5p
- mmu-miR-150-5p
- mmu-miR-3105-5p
- mmu-miR-3088-3p
- mmu-miR-146a-5p
- mmu-miR-1199-5p
- mmu-miR-329-5p
- mmu-miR-30a-5p
- mmu-miR-200c-3p
- mmu-miR-203-3p
- mmu-miR-122-5p
- mmu-miR-99a-5p
- mmu-miR-338-5p
- mmu-miR-1955-3p
- mmu-miR-301b-3p
- mmu-miR-3078-5p
- mmu-miR-15a-5p
- mmu-miR-3572-3p
- mmu-miR-539-5p
- mmu-miR-125b-5p
- mmu-miR-129-5p
- mmu-miR-181b-5p
- mmu-miR-29b-1-5p
- mmu-miR-142a-3p
- mmu-miR-5101
- mmu-miR-330-5p
- mmu-miR-466f-3p
- mmu-miR-30c-5p
- mmu-miR-199a-5p
- mmu-miR-375-3p
- mmu-miR-1192
- mmu-miR-92a-3p
- mmu-miR-138-5p
- mmu-miR-7013-3p
- mmu-miR-467f
- mmu-miR-466h-3p
- mmu-miR-143-3p
- mmu-miR-706
- mmu-miR-758-3p
- mmu-miR-148a-3p
- mmu-miR-26a-5p
- mmu-miR-433-3p
- mmu-miR-339-5p
- mmu-miR-684
- mmu-miR-223-3p
- mmu-miR-98-5p
- mmu-let-7i-5p
- mmu-miR-136-5p

microRNA set: positive regulation of DNA replication (GO:0045740)
